SAPCD2 (Homo sapiens): relations recorded in curated interaction databases

SAPCD2 interacts with AIRIM (IntAct/BioGRID) [PMID 32296183]; APBA1 (BioGRID) [PMID 33961781]; ATF4 (IntAct/BioGRID) [PMID 32296183]; BFSP2 (IntAct/BioGRID) [PMID 32296183]; CBY2 (IntAct/BioGRID) [PMID 28514442, 33961781]; CDHR5 (BioGRID) [PMID 33961781]; CHGA (IntAct/BioGRID) [PMID 28514442, 33961781]; CST3 (BioGRID) [PMID 33961781]; CYSRT1 (IntAct/BioGRID) [PMID 32296183]; DEPDC1 (IntAct/BioGRID) [PMID 28514442, 33961781]; EXOC7 (IntAct/BioGRID) [PMID 32296183]; GMNN (IntAct/BioGRID) [PMID 32296183]; GPRASP2 (IntAct/BioGRID) [PMID 32296183]; GPSM1 (IntAct/BioGRID) [PMID 26186194, 28514442, 33961781]; IFT20 (BioGRID) [PMID 33961781]; KLRC2 (BioGRID) [PMID 33961781]; KRT3 (IntAct/BioGRID) [PMID 32296183]; KRTAP1-3 (IntAct/BioGRID) [PMID 32296183]; MDFI (IntAct/BioGRID) [PMID 32296183]; MID1IP1 (BioGRID) [PMID 33961781]; MPDZ (BioGRID) [PMID 33961781]; PLIN5 (IntAct/BioGRID) [PMID 26186194, 28514442, 33961781]; PNMA2 (BioGRID) [PMID 33961781]; RALBP1 (IntAct/BioGRID) [PMID 28514442, 31980649, 32296183, 33961781]; RASSF9 (IntAct/BioGRID) [PMID 24366813].
SAPCD2 interacts with RBBP8 (BioGRID) [PMID 31636387]; RIGI (BioGRID) [PMID 32513696]; SYCE3 (BioGRID) [PMID 33961781]; TANK (IntAct/BioGRID) [PMID 30561431]; TRIM25 (BioGRID) [PMID 29117863]; UBA1 (IntAct/BioGRID) [PMID 26496610]; USHBP1 (IntAct/BioGRID) [PMID 32296183]; VCL (IntAct/BioGRID) [PMID 32296183]; XPO1 (BioGRID) [PMID 26673895].
SAPCD2 is in a complex with GNAI1 (CORUM) [PMID 26766442]; GPSM2 (CORUM) [PMID 26766442].